Relations of Homo sapiens GSK3B in curated interaction databases, through Pathway Commons (part 1 of 2)

GSK3B interacts with AARS1 (BioGRID) [PMID 30711629]; ABCA7 (HPRD) [PMID 16198352]; ABCE1 (BioGRID) [PMID 30711629]; ACACA (BioGRID) [PMID 36779422]; ACACB (BioGRID) [PMID 33961781]; ACLY (IntAct/BioGRID/HPRD) [PMID 10653665, 17353931, 30711629]; ACR (IntAct/BioGRID) [PMID 30824926]; ACSBG1 (IntAct/BioGRID) [PMID 21900206]; ACSL3 (BioGRID) [PMID 30711629]; ACTL6B (IntAct/BioGRID) [PMID 21900206]; ACTN1 (BioGRID) [PMID 30711629]; ACTN4 (BioGRID) [PMID 36779422]; ADAP1 (IntAct/BioGRID) [PMID 21900206]; ADD1 (BioGRID) [PMID 36779422]; ADD3 (BioGRID) [PMID 36779422]; ADIRF (IntAct/BioGRID) [PMID 21900206]; AFAP1 (BioGRID) [PMID 36779422]; AFTPH (BioGRID) [PMID 36779422]; AHSG (IntAct/BioGRID) [PMID 32707033]; AIMP1 (BioGRID) [PMID 30711629]; AK2 (BioGRID) [PMID 36736316]; AKAP11 (IntAct/BioGRID/HPRD) [PMID 12147701, 23602568, 29568061, 32707033, 35271311, 36779422]; AKR1B1 (BioGRID) [PMID 30711629]; AKT1 (BIND/IntAct/DIP/BioGRID/HPRD) [PMID 8524413, 11035810, 11278246, 14645548, 14701753, 15470047 and 15 more]; AKT2 (BIND/IntAct/BioGRID/HPRD) [PMID 12434148].
GSK3B interacts with AKT3 (BioGRID) [PMID 15678105, 27563096]; ALB (BioGRID) [PMID 30711629]; ALDH1A3 (BioGRID) [PMID 30711629]; ALMS1 (IntAct/BioGRID) [PMID 29568061, 36779422]; AMMECR1 (IntAct) [PMID 21304492]; ANKHD1 (BioGRID) [PMID 36779422]; ANKRD28 (BioGRID) [PMID 36779422]; ANKRD6 (BioGRID) [PMID 12183362]; ANKS1A (BioGRID) [PMID 36779422]; ANXA1 (IntAct/BioGRID) [PMID 30824926]; ANXA2 (BioGRID) [PMID 30711629]; AP1B1 (BioGRID) [PMID 30711629]; AP2B1 (BioGRID) [PMID 30711629]; APBA1 (BioGRID) [PMID 33961781]; APBB1 (IntAct) [PMID 24284412]; APC (IntAct/BioGRID/HPRD) [PMID 8638126, 10228155, 11251183, 16199882, 21118991, 23602568 and 4 more]; APEH (BioGRID) [PMID 30711629]; APEX1 (BioGRID) [PMID 30711629]; APP (IntAct/BioGRID/HPRD) [PMID 8764598, 21832049, 22613765, 32814053]; AR (BioGRID/HPRD) [PMID 14985354, 15178691]; ARC (BioGRID) [PMID 33431799]; ARCN1 (BioGRID) [PMID 30711629]; AREL1 (BioGRID) [PMID 27162139]; ARFGEF3 (BioGRID) [PMID 36779422]; ARG1 (IntAct/BioGRID) [PMID 30824926].
GSK3B interacts with ARHGAP21 (BioGRID) [PMID 36779422]; ARHGAP29 (BioGRID) [PMID 36779422]; ARHGAP35 (BioGRID) [PMID 36779422]; ARHGEF11 (BioGRID) [PMID 20368287]; ARHGEF12 (BioGRID) [PMID 36779422]; ARIH1 (BioGRID) [PMID 34729304]; ARRB1 (BioGRID) [PMID 10347142]; ASCC3 (BioGRID) [PMID 36779422]; ASRGL1 (IntAct/BioGRID) [PMID 21900206]; ATF3 (BioGRID) [PMID 20110283]; ATG2B (IntAct/BioGRID) [PMID 29568061, 36779422]; ATIC (BioGRID) [PMID 36736316]; ATP5IF1 (IntAct/BioGRID) [PMID 21900206]; ATXN3 (IntAct/BioGRID) [PMID 17434145, 21900206]; AURKA (BioGRID/HPRD) [PMID 19060929, 22513362, 23204235]; AXIN1 (BIND/IntAct/DIP/BioGRID/HPRD) [PMID 9482734, 9501208, 9734785, 10228155, 10481074, 11738041 and 43 more]; AXIN2 (IntAct/BioGRID/HPRD) [PMID 9554852, 9566905, 10966653, 12183362, 23455922, 23602568 and 6 more]; AZIN1 (BioGRID) [PMID 17601533]; BAG6 (BioGRID) [PMID 21900206]; BAIAP2L1 (IntAct/BioGRID) [PMID 29568061, 36779422]; BASP1 (IntAct/BioGRID) [PMID 32707033]; BAX (IntAct/DIP) [PMID 20080742]; BCAR1 (BioGRID) [PMID 33001583]; BCCIP (IntAct/BioGRID) [PMID 30824926]; BCL2A1 (BioGRID) [PMID 30042493].
GSK3B interacts with BCL2L1 (BioGRID) [PMID 22617334]; BCL2L12 (IntAct) [PMID 29749471]; BCL3 (BIND/BioGRID/HPRD) [PMID 15469820]; BCR (BioGRID) [PMID 36779422]; BEX1 (IntAct/BioGRID) [PMID 16498402, 21900206]; BHLHE41 (BioGRID) [PMID 23555304]; BICD1 (IntAct/HPRD) [PMID 17139249]; BICD2 (HPRD) [PMID 17139249]; BIRC2 (BioGRID) [PMID 19698783]; BIRC3 (BioGRID) [PMID 19698783]; BPIFB1 (IntAct/BioGRID) [PMID 30824926]; BRIX1 (IntAct/BioGRID) [PMID 21900206]; BRSK1 (IntAct/BioGRID) [PMID 32707033]; BTF3 (BioGRID) [PMID 36779422]; BTRC (BioGRID) [PMID 10228155, 24451375]; BZW2 (IntAct/BioGRID) [PMID 21900206]; C10orf90 (IntAct/BioGRID) [PMID 30824926]; C11orf98 (IntAct/BioGRID) [PMID 30824926]; CABYR (IntAct/BioGRID) [PMID 15752768]; CACYBP (BioGRID) [PMID 35831314]; CAD (BioGRID) [PMID 30711629]; CADM1 (IntAct/BioGRID) [PMID 29568061]; CALCOCO2 (BioGRID) [PMID 33545068]; CAMSAP1 (BioGRID) [PMID 36779422]; CAMSAP2 (BioGRID) [PMID 36779422].
GSK3B interacts with CAMSAP3 (IntAct/BioGRID) [PMID 21900206]; CAP1 (BioGRID) [PMID 30711629]; CAPN1 (BioGRID) [PMID 30711629]; CAPN2 (BioGRID) [PMID 30711629]; CAPRIN1 (BioGRID) [PMID 30711629, 36779422]; CAPZA1 (BioGRID) [PMID 30711629]; CARTPT (BioGRID) [PMID 33961781]; CASP14 (IntAct/BioGRID) [PMID 30824926]; CAST (BioGRID) [PMID 30711629]; CAT (IntAct/BioGRID) [PMID 30824926]; CAV1 (BioGRID) [PMID 36779422]; CAVIN1 (BioGRID) [PMID 36779422]; CCDC124 (BioGRID) [PMID 36779422]; CCDC138 (IntAct/BioGRID) [PMID 29568061, 36779422]; CCDC43 (BioGRID) [PMID 36779422]; CCDC6 (BioGRID) [PMID 25885523, 36779422]; CCDC88A (BioGRID) [PMID 36779422]; CCND1 (IntAct/BioGRID/HPRD) [PMID 9832503, 25241761]; CCNE1 (IntAct/BioGRID/HPRD) [PMID 8861947, 14536078, 25241761]; CCP110 (IntAct/BioGRID) [PMID 29568061, 36779422]; CCT2 (BioGRID) [PMID 30711629]; CCT4 (BioGRID) [PMID 30711629]; CCT6A (BioGRID) [PMID 30711629]; CCT7 (BioGRID) [PMID 30711629]; CCT8 (BioGRID) [PMID 30711629].
GSK3B interacts with CD274 (BioGRID) [PMID 27572267]; CDC37 (IntAct/BioGRID) [PMID 29568061, 33961781, 36779422]; CDH1 (IntAct/BioGRID/HPRD) [PMID 10671552, 25241761]; CDK5 (BioGRID/HPRD) [PMID 15652488, 16519508]; CDK5R1 (BioGRID) [PMID 25331900]; CDR2 (BioGRID) [PMID 36779422]; CDX2 (BioGRID/HPRD) [PMID 16027724, 27470268]; CEBPA (HPRD) [PMID 10567568]; CEBPB (BioGRID) [PMID 20110283]; CEBPD (BioGRID) [PMID 23575666]; CEBPZ (IntAct/BioGRID) [PMID 21900206, 32707033]; CENPB (IntAct/BioGRID) [PMID 21900206]; CENPV (IntAct/BioGRID) [PMID 32707033]; CEP131 (IntAct/BioGRID) [PMID 29568061, 36779422]; CEP152 (IntAct/BioGRID) [PMID 29568061, 36779422]; CEP170B (BioGRID) [PMID 36779422]; CEP192 (BioGRID) [PMID 36779422]; CEP350 (IntAct/BioGRID) [PMID 29568061, 36779422]; CEP43 (IntAct/BioGRID) [PMID 29568061, 36779422]; CEP97 (BioGRID) [PMID 36779422]; CFTR (IntAct) [PMID 36012204]; CHD3 (IntAct/BioGRID) [PMID 21900206]; CHD6 (BioGRID) [PMID 36473865]; CIITA (BioGRID) [PMID 17991736]; CIP2A (BioGRID) [PMID 36779422].
GSK3B interacts with CLASP1 (BioGRID) [PMID 36779422]; CLASP2 (IntAct/BioGRID) [PMID 23455922, 29568061, 36779422]; CLEC3B (IntAct/BioGRID) [PMID 21900206]; CLK4 (IntAct/BioGRID) [PMID 32707033]; CLSPN (BioGRID) [PMID 31362447]; CLTC (BioGRID) [PMID 30711629]; CMTM2 (IntAct/BioGRID) [PMID 30824926]; CNN2 (BioGRID) [PMID 30711629]; COBL (BioGRID) [PMID 36779422]; COPB2 (BioGRID) [PMID 30711629]; COPG1 (BioGRID) [PMID 30711629]; COPS5 (BioGRID) [PMID 19576224]; CPNE3 (BioGRID) [PMID 30711629]; CRBN (BioGRID) [PMID 34489457]; CREB1 (BioGRID/HPRD) [PMID 12162494, 14635195]; CREB3L3 (BioGRID) [PMID 26108621]; CRELD2 (IntAct) [PMID 21900206]; CREM (HPRD) [PMID 8404858]; CRYBG3 (IntAct/BioGRID) [PMID 29568061, 36779422]; CSAD (IntAct/BioGRID) [PMID 21900206]; CSDE1 (BioGRID) [PMID 30711629]; CSE1L (BioGRID) [PMID 30711629]; CSF3R (BioGRID) [PMID 23820376]; CSNK2B (BioGRID) [PMID 23555304]; CST6 (IntAct/BioGRID) [PMID 21900206].
GSK3B interacts with CTNNA1 (BioGRID) [PMID 30711629]; CTNNB1 (BIND/IntAct/BioGRID/HPRD) [PMID 8638126, 9482734, 9501208, 9566905, 10074433, 10228155 and 35 more]; CTNND1 (BioGRID/HPRD) [PMID 12885254, 28069439, 30711629, 36779422]; CTPS1 (BioGRID) [PMID 30711629]; CTSG (IntAct/BioGRID) [PMID 30824926]; CTTN (BioGRID) [PMID 30711629]; CTTNBP2NL (BioGRID) [PMID 36779422]; CUL4A (BioGRID) [PMID 36688959]; CYLD (BioGRID) [PMID 36779422]; DAB2 (BioGRID) [PMID 36779422]; DAB2IP (IntAct/DIP) [PMID 20080667]; DACT1 (IntAct) [PMID 22470507]; DBI (IntAct/BioGRID) [PMID 21900206]; DBN1 (IntAct/BioGRID) [PMID 32707033]; DCP1A (IntAct/BioGRID) [PMID 29568061, 36779422]; DCP1B (IntAct/BioGRID) [PMID 29568061, 30824926, 36779422]; DCTN1 (HPRD) [PMID 17139249]; DCTN2 (HPRD) [PMID 17139249]; DCTN3 (IntAct/BioGRID) [PMID 21900206]; DDHD2 (BioGRID) [PMID 36779422]; DDIT4 (BioGRID) [PMID 19557001]; DDX18 (IntAct/BioGRID) [PMID 32707033]; DDX20 (IntAct/BioGRID) [PMID 17353931]; DDX23 (IntAct/BioGRID) [PMID 32707033]; DDX3X (BioGRID) [PMID 30711629].
GSK3B interacts with DDX47 (IntAct/BioGRID) [PMID 32707033]; DDX5 (IntAct/BioGRID) [PMID 17353931, 30711629]; DEAF1 (IntAct/BioGRID) [PMID 20368287]; DEFA1 (IntAct/BioGRID) [PMID 21900206]; DEFA1B (IntAct/BioGRID) [PMID 21900206]; DEFA5 (IntAct/BioGRID) [PMID 28514442, 33961781]; DELEC1 (BioGRID) [PMID 23555304]; DENND4A (BioGRID) [PMID 36779422]; DENND4C (BioGRID) [PMID 36779422]; DHX34 (IntAct/BioGRID) [PMID 21900206]; DHX36 (IntAct/BioGRID) [PMID 17353931]; DICER1 (BioGRID) [PMID 36779422]; DISC1 (BioGRID) [PMID 28727686]; DKK3 (IntAct/BioGRID) [PMID 28514442]; DLG5 (IntAct/BioGRID) [PMID 29568061, 36779422]; DMBT1 (IntAct/BioGRID) [PMID 30824926]; DNAJC13 (IntAct/BioGRID) [PMID 21900206]; DNM1L (BioGRID/HPRD) [PMID 9731200, 35831314]; DNMT1 (IntAct/BioGRID) [PMID 21900206]; DNMT3L (IntAct/BioGRID) [PMID 21900206]; DOCK7 (BioGRID) [PMID 36779422]; DPP3 (BioGRID) [PMID 30711629]; DPYSL2 (BioGRID/HPRD) [PMID 15652488, 31561361]; DSG2 (IntAct/BioGRID) [PMID 32707033]; DST (IntAct/BioGRID) [PMID 29568061, 36779422].
GSK3B interacts with DSTN (HPRD) [PMID 11524435]; DUSP9 (IntAct/BioGRID) [PMID 21988832]; DVL2 (BioGRID) [PMID 36398662]; DYNC1I1 (HPRD) [PMID 17139249]; DYNC1I2 (BioGRID) [PMID 30711629]; DYNLL1 (IntAct/BioGRID) [PMID 23455922]; DYRK2 (BioGRID) [PMID 31815665]; DZIP1 (IntAct/DIP) [PMID 25860027]; E2F1 (BioGRID/HPRD) [PMID 18367454]; ECD (IntAct/BioGRID) [PMID 29568061, 36779422]; EDC3 (IntAct/BioGRID) [PMID 29568061, 36779422]; EDC4 (BioGRID) [PMID 36779422]; EDEM1 (BioGRID) [PMID 32423001]; EEF1A1 (IntAct/BioGRID) [PMID 21900206, 30711629]; EEF1D (BioGRID) [PMID 30711629]; EEF1G (IntAct/BioGRID) [PMID 21900206]; EEF2 (BioGRID) [PMID 30711629]; EFTUD2 (IntAct/BioGRID) [PMID 21900206, 30711629]; EGLN3 (IntAct/BioGRID) [PMID 26972000]; EIF2B5 (IntAct/BioGRID/HPRD) [PMID 10481074, 11311121, 11500362]; EIF3A (BioGRID) [PMID 36779422]; EIF3B (BioGRID) [PMID 30711629]; EIF3C (BioGRID) [PMID 30711629]; EIF4EBP1 (IntAct/BioGRID) [PMID 21900206]; EIF4ENIF1 (BioGRID) [PMID 36779422].
GSK3B interacts with EIF4G1 (BioGRID) [PMID 30711629]; EIF4H (BioGRID) [PMID 36779422]; ELAVL1 (BioGRID) [PMID 19322201]; ELP1 (IntAct) [PMID 17353931]; ENO1 (BioGRID) [PMID 30711629]; ENTPD6 (IntAct/BioGRID) [PMID 21900206]; ENTR1 (IntAct/BioGRID) [PMID 29568061, 36779422]; EPB41L3 (IntAct/BioGRID) [PMID 23455922, 29568061, 32707033, 33961781]; EPHA2 (BioGRID) [PMID 36779422]; EPM2A (BioGRID) [PMID 16115820]; ERAP1 (BioGRID) [PMID 30711629]; ERBIN (IntAct/BioGRID) [PMID 29568061, 36779422]; ERC1 (BioGRID) [PMID 36779422]; ERG28 (IntAct/BioGRID) [PMID 21900206]; ESYT2 (BioGRID) [PMID 36779422]; EWSR1 (IntAct/BioGRID) [PMID 17353931]; EYA1 (BioGRID) [PMID 24752894]; FAAP20 (BioGRID) [PMID 30789902]; FAM120A (BioGRID) [PMID 36779422]; FAM193A (BioGRID) [PMID 36779422]; FAM193B (IntAct/BioGRID) [PMID 20368287, 29568061, 36779422]; FAM83D (IntAct/BioGRID) [PMID 21900206]; FARSB (BioGRID) [PMID 30711629]; FASN (BioGRID) [PMID 30711629]; FBN3 (IntAct/BioGRID) [PMID 21900206].
GSK3B interacts with FBXL21P (BioGRID) [PMID 32937135]; FBXO42 (BioGRID) [PMID 36779422]; FBXO7 (BioGRID) [PMID 27503909]; FBXW11 (BioGRID) [PMID 23555304]; FBXW7 (BioGRID) [PMID 22513362]; FEN1 (IntAct/BioGRID) [PMID 21900206]; FIBP (IntAct/BioGRID) [PMID 21900206]; FIP1L1 (IntAct) [PMID 17353931]; FKBP14 (IntAct/BioGRID) [PMID 21900206]; FKBP4 (BioGRID) [PMID 30711629]; FKBP5 (BioGRID) [PMID 33961781]; FLNA (BioGRID) [PMID 30711629]; FNIP1 (BioGRID) [PMID 36779422]; FOXM1 (BioGRID) [PMID 26912724]; FOXO1 (IntAct/BioGRID/HPRD) [PMID 11980723, 25241761]; FRAT1 (BIND/IntAct/BioGRID/HPRD) [PMID 10428961, 10481074, 11738041, 12095675, 23455922, 23602568 and 2 more]; FRAT2 (IntAct/BioGRID/HPRD) [PMID 11738041, 15073180, 23455922, 33961781]; FUBP1 (BioGRID) [PMID 30711629]; FUS (IntAct) [PMID 17353931, 32814053]; FXR1 (BioGRID) [PMID 29142209]; FZD1 (BioGRID) [PMID 22939629]; FZD5 (IntAct/BioGRID) [PMID 21900206]; G6PD (BioGRID) [PMID 30711629]; GAB1 (BioGRID) [PMID 36779422]; GALE (BioGRID) [PMID 30711629].
GSK3B interacts with GANAB (BioGRID) [PMID 30711629]; GAPDH (IntAct/BioGRID) [PMID 21900206, 30711629, 30824926]; GAPVD1 (BioGRID) [PMID 36779422]; GARS1 (BioGRID) [PMID 30711629]; GART (BioGRID) [PMID 30711629]; GBP2 (IntAct/BioGRID) [PMID 21900206]; GDI2 (BioGRID) [PMID 35831314]; GEMIN4 (IntAct/BioGRID) [PMID 17353931]; GFI1 (BioGRID) [PMID 31289136]; GFPT1 (BioGRID) [PMID 30711629]; GGCT (IntAct/BioGRID) [PMID 30824926]; GID8 (BioGRID) [PMID 28829046]; GIPC1 (IntAct/BioGRID) [PMID 21900206]; GJB5 (IntAct/BioGRID) [PMID 21900206]; GMPS (BioGRID) [PMID 30711629]; GNB1 (IntAct/BioGRID) [PMID 32707033]; GNB2 (IntAct/BioGRID) [PMID 21900206, 32707033]; GNG12 (IntAct/BioGRID) [PMID 32707033]; GOLGA3 (BioGRID) [PMID 36779422]; GOLM2 (IntAct/BioGRID) [PMID 30824926]; GPD2 (BioGRID) [PMID 30711629]; GPI (BioGRID) [PMID 30711629]; GPR39 (IntAct/BioGRID) [PMID 21900206]; GRB14 (IntAct) [PMID 24535599]; GSK3A (IntAct/BioGRID) [PMID 17139249, 33961781, 35271311, 36779422].
GSK3B interacts with GSKIP (IntAct/BioGRID) [PMID 17353931, 23455922, 23602568, 29568061, 32707033, 33961781 and 3 more]; GSN (IntAct/BioGRID) [PMID 30711629, 30824926]; GTF2F2 (BioGRID) [PMID 36736316]; GYS1 (IntAct/BioGRID/HPRD) [PMID 6772446, 10481074, 16282323, 21985244, 24165324]; H1-6 (IntAct) [PMID 17353931]; H2AC7 (IntAct/BioGRID) [PMID 30824926]; H2BC12 (IntAct/BioGRID) [PMID 30824926]; H3-3A (IntAct/BioGRID) [PMID 30824926]; H3-3B (IntAct/BioGRID) [PMID 30824926]; H3C1 (IntAct/BioGRID) [PMID 30824926]; H3C10 (IntAct/BioGRID) [PMID 30824926]; H3C11 (IntAct/BioGRID) [PMID 30824926]; H3C12 (IntAct/BioGRID) [PMID 30824926]; H3C2 (IntAct/BioGRID) [PMID 30824926]; H3C3 (IntAct/BioGRID) [PMID 30824926]; H3C4 (IntAct/BioGRID) [PMID 30824926]; H3C6 (IntAct/BioGRID) [PMID 30824926]; H3C7 (IntAct/BioGRID) [PMID 30824926]; H3C8 (IntAct/BioGRID) [PMID 30824926]; H4C1 (IntAct/BioGRID) [PMID 30824926]; H4C11 (IntAct/BioGRID) [PMID 30824926]; H4C12 (IntAct/BioGRID) [PMID 30824926]; H4C13 (IntAct/BioGRID) [PMID 30824926]; H4C14 (IntAct/BioGRID) [PMID 30824926]; H4C15 (IntAct/BioGRID) [PMID 30824926].
GSK3B interacts with H4C16 (IntAct/BioGRID) [PMID 30824926]; H4C2 (IntAct/BioGRID) [PMID 30824926]; H4C3 (IntAct/BioGRID) [PMID 30824926]; H4C4 (IntAct/BioGRID) [PMID 30824926]; H4C5 (IntAct/BioGRID) [PMID 30824926]; H4C6 (IntAct/BioGRID) [PMID 30824926]; H4C8 (IntAct/BioGRID) [PMID 30824926]; H4C9 (IntAct/BioGRID) [PMID 30824926]; HADHA (BioGRID) [PMID 30711629]; HADHB (IntAct/BioGRID) [PMID 29568061]; HAUS4 (IntAct/BioGRID) [PMID 29568061]; HAUS5 (IntAct/BioGRID) [PMID 29568061]; HAX1 (BioGRID) [PMID 26186194]; HBS1L (BioGRID) [PMID 36779422]; HDAC4 (BioGRID) [PMID 21118993]; HDAC6 (BioGRID) [PMID 22022450]; HECTD1 (BioGRID) [PMID 29511261, 36779422]; HECW2 (BioGRID) [PMID 24163370]; HELB (BioGRID) [PMID 36779422]; HERC2 (BioGRID) [PMID 34729304]; HK1 (BioGRID) [PMID 30711629]; HLA-A (IntAct) [PMID 34591642]; HMCES (BioGRID) [PMID 35831314]; HMOX2 (BioGRID) [PMID 30711629]; HNF4A (BIND) [PMID 14988562].
GSK3B interacts with HNRNPA2B1 (BioGRID) [PMID 30711629]; HNRNPD (HPRD) [PMID 12819195]; HNRNPK (BioGRID) [PMID 30711629]; HNRNPM (IntAct/BioGRID) [PMID 30711629, 30824926]; HNRNPU (BioGRID) [PMID 30711629]; HP (IntAct/BioGRID) [PMID 30824926]; HSD17B4 (IntAct/BioGRID) [PMID 17353931, 30711629]; HSF1 (BioGRID) [PMID 31244938, 32905882]; HSP90AA1 (IntAct/BioGRID) [PMID 19682504, 22824801, 30824926, 35831314]; HSP90AB1 (IntAct/BioGRID) [PMID 30711629, 30824926]; HSP90B1 (BioGRID) [PMID 30711629]; HSPA1A (IntAct/BioGRID) [PMID 21985244, 30711629]; HSPA1B (IntAct/BioGRID) [PMID 21985244, 30711629]; HSPA2 (IntAct/BioGRID) [PMID 30824926]; HSPA4 (BioGRID) [PMID 21985244, 22824801]; HSPA5 (BioGRID) [PMID 22460328, 30711629]; HSPA7 (BioGRID) [PMID 30711629]; HSPA8 (BioGRID) [PMID 30711629]; HSPA9 (BioGRID) [PMID 30711629]; HSPD1 (BioGRID) [PMID 30711629]; HSPH1 (BioGRID) [PMID 30711629]; IARS2 (BioGRID) [PMID 30711629]; IBTK (BioGRID) [PMID 35216159, 36779422]; IGF2BP1 (IntAct/BioGRID) [PMID 17353931]; IGF2BP3 (BioGRID) [PMID 30711629, 36779422].
GSK3B interacts with IGHM (IntAct/BioGRID) [PMID 21900206]; IGSF21 (IntAct/BioGRID) [PMID 21900206]; IKBKG (IntAct/BioGRID/HPRD) [PMID 12808104, 25241761, 27929056]; ILK (BioGRID/HPRD) [PMID 9736715, 16799642, 22767580]; ILKAP (BioGRID) [PMID 26344197]; IMPDH2 (BioGRID) [PMID 30711629]; INA (IntAct/BioGRID) [PMID 32707033]; INPPL1 (BioGRID) [PMID 36779422]; IPO5 (BioGRID) [PMID 30711629]; IPO7 (BioGRID) [PMID 30711629]; IQCG (IntAct/BioGRID) [PMID 21900206]; IQGAP1 (BioGRID) [PMID 30711629]; IRF1 (BioGRID) [PMID 30854564]; IRS1 (BioGRID) [PMID 29526746]; ITGB1 (BioGRID) [PMID 30711629]; ITLN1 (BioGRID) [PMID 26186194]; IVNS1ABP (IntAct) [PMID 21118991]; JUN (IntAct/DIP/BioGRID) [PMID 1846781, 17215518, 25241761]; KANK2 (IntAct/BioGRID) [PMID 29568061, 36736316, 36779422]; KDM1A (BioGRID) [PMID 27501329]; KEAP1 (BioGRID) [PMID 36779422]; KHSRP (IntAct/BioGRID) [PMID 21900206]; KIAA0586 (BioGRID) [PMID 36779422]; KIAA1191 (IntAct/BioGRID) [PMID 21900206, 36779422]; KIAA1671 (BioGRID) [PMID 36779422].
GSK3B interacts with KIDINS220 (IntAct/BioGRID) [PMID 29568061, 36779422]; KIF26B (BioGRID) [PMID 36779422]; KIF5B (IntAct/BioGRID) [PMID 21900206, 30711629]; KLF2 (BioGRID) [PMID 23507969]; KLF5 (BioGRID) [PMID 20388706, 20484041]; KPNB1 (BioGRID) [PMID 30711629]; KRBA1 (IntAct/BioGRID) [PMID 20368287]; KRI1 (IntAct/BioGRID) [PMID 32707033]; LAMA2 (IntAct) [PMID 16959574]; LARP1B (IntAct/BioGRID) [PMID 29568061, 36779422]; LDHB (BioGRID) [PMID 30711629]; LIMD1 (BioGRID) [PMID 36779422]; LMAN2 (BioGRID) [PMID 30711629]; LMBR1L (BioGRID) [PMID 31073040]; LMNA (BioGRID) [PMID 30711629, 32344865]; LMNB1 (BioGRID) [PMID 30711629]; LMO4 (IntAct/BioGRID) [PMID 21900206]; LPCAT1 (BioGRID) [PMID 21068446]; LPP (BioGRID) [PMID 36779422]; LRCH2 (BioGRID) [PMID 36779422]; LRP6 (IntAct/BioGRID/HPRD) [PMID 16365045, 16890161, 19107203]; LRRC49 (IntAct/BioGRID) [PMID 29568061]; LRRC59 (BioGRID) [PMID 30711629]; LRRK2 (IntAct) [PMID 24165324]; LSG1 (BioGRID) [PMID 36779422].
GSK3B interacts with LTA4H (BioGRID) [PMID 30711629]; LTF (IntAct/BioGRID) [PMID 30824926]; LTV1 (IntAct/BioGRID) [PMID 29568061, 36779422]; LUC7L2 (IntAct/BioGRID) [PMID 21900206]; LUZP1 (BioGRID) [PMID 36779422]; LYAR (IntAct/BioGRID) [PMID 30824926]; LYZ (IntAct/BioGRID) [PMID 30824926]; LZTS2 (BioGRID) [PMID 36779422]; MACF1 (IntAct/BioGRID) [PMID 29568061, 36779422]; MAGED2 (BioGRID) [PMID 36779422]; MAP1A (BioGRID) [PMID 36779422]; MAP1B (HPRD) [PMID 9570753]; MAP2K5 (IntAct) [PMID 17353931]; MAP2K7 (BioGRID) [PMID 26344197]; MAP3K1 (BioGRID) [PMID 12584189]; MAP3K11 (BioGRID) [PMID 20368287]; MAP3K2 (BioGRID) [PMID 26884171]; MAP3K4 (BioGRID) [PMID 17726008]; MAP4 (IntAct/BioGRID) [PMID 21900206]; MAP7 (BioGRID) [PMID 36779422]; MAP7D3 (IntAct/BioGRID) [PMID 29568061, 36779422]; MAPK1 (BIND/BioGRID) [PMID 16039586]; MAPT (BIND/IntAct/BioGRID/HPRD) [PMID 9546672, 9614189, 9735171, 9771888, 9832145, 10090741 and 23 more]; MARK2 (HPRD) [PMID 16257959]; MARS1 (BioGRID) [PMID 30711629].